GO term: cobalamin metabolic process
Species: Danio rerio
Database: Gene Ontology annotations
Description: The chemical reactions and pathways involving cobalamin (vitamin B12), a water-soluble vitamin characterized by possession of a corrin nucleus containing a cobalt atom.
Identifier: GO:0009235
Synonyms: cobalamin metabolism; vitamin B12 metabolic process; vitamin B12 metabolism
Parent terms: is a tetrapyrrole metabolic process
Aspect: biological process
Evidence codes: IBA biological aspect of ancestor; IEA electronic annotation

Genes annotated directly (4):
- mmab (metabolism of cobalamin associated B): involved in, IEA
- mmachc (metabolism of cobalamin associated C): involved in, IBA
- mmadhcb (metabolism of cobalamin associated Db): involved in, IEA; IBA
- mtrr (5-methyltetrahydrofolate-homocysteine methyltransferase reductase): involved in, IEA
